Organism: Mus musculus
Source: Gene Ontology annotations
Aspect: biological process
Evidence codes: IDA direct assay; IEA electronic annotation; IMP mutant phenotype; ISO sequence orthology; ISS sequence or structural similarity

Genes annotated directly (8):
- Cebpb (CCAAT/enhancer binding protein beta): involved in, IDA PMID:10635333; ISO; IEA
- Fgl1 (fibrinogen-like protein 1): involved in, ISS; ISO
- Il6 (interleukin 6): involved in, IMP PMID:8910279
- Mki67 (antigen identified by monoclonal antibody Ki 67): acts upstream of or within, IDA PMID:25446530
- Notch2 (notch 2): acts upstream of or within, IMP PMID:25446530
- Prox1 (prospero homeobox 1): acts upstream of or within, IMP PMID:10888866
- Rps6ka1 (ribosomal protein S6 kinase A1): involved in, IDA PMID:10635333
- Tgfa (transforming growth factor alpha): involved in, IDA PMID:10635333; ISO; IEA

GO term: hepatocyte proliferation
The multiplication or reproduction of hepatocytes, resulting in the expansion of a cell population. Hepatocytes form the main structural component of the liver. They are specialized epithelial cells that are organized into interconnected plates called lobules.
Identifier: GO:0072574
Parent terms: is a epithelial cell proliferation
